GO term: lactate transmembrane transporter activity
Species: Candida albicans SC5314
Database: Gene Ontology annotations
Description: Enables the transfer of lactate from one side of a membrane to the other. Lactate is 2-hydroxypropanoate, CH3-CHOH-COOH; L(+)-lactate is formed by anaerobic glycolysis in animal tissues, and DL-lactate is found in sour milk, molasses and certain fruit juices.
Identifier: GO:0015129
Parent terms: is a monocarboxylic acid transmembrane transporter activity
Aspect: molecular function
Evidence codes: IGI genetic interaction; IMP mutant phenotype

Genes annotated directly (1):
- JEN1 (Jen1p): enables, IMP PMID:15764370; IGI with SGD:S000001700 PMID:15764370
